leukocyte mediated cytotoxicity (GO:0001909)
Mus musculus, miEAA, GO Annotations indirect mature

microRNAs (15):
- mmu-miR-148a-3p
- mmu-miR-148b-3p
- mmu-miR-152-3p
- mmu-miR-1933-3p
- mmu-miR-1960
- mmu-miR-3066-5p
- mmu-miR-3097-3p
- mmu-miR-329-3p
- mmu-miR-362-3p
- mmu-miR-434-3p
- mmu-miR-448-3p
- mmu-miR-453
- mmu-miR-717
- mmu-miR-7a-5p
- mmu-miR-7b-5p
